Organism: Homo sapiens
Source: Harmonizome dataset GO Biological Process Annotations 2025
Set type: biological process
Association: gene-biological process associations from curated gene annotations
Measurement: association by literature curation

Genes (13):
- ARTN (artemin)
- GDF15 (growth differentiation factor 15)
- GDNF (glial cell derived neurotrophic factor)
- GFRA1 (GDNF family receptor alpha 1)
- GFRA2 (GDNF family receptor alpha 2)
- GFRA3 (GDNF family receptor alpha 3)
- GFRA4 (GDNF family receptor alpha 4)
- GFRAL (GDNF family receptor alpha like)
- NRTN (neurturin)
- PSPN (persephin)
- RET (ret proto-oncogene)
- SULF1 (sulfatase 1)
- SULF2 (sulfatase 2)

Gene list: glial cell-derived neurotrophic factor receptor signaling pathway
The series of molecular signals generated as a consequence of a glial cell-derived neurotrophic factor receptor binding to one of its physiological ligands. (Gene Ontology, GO_0035860)
Link: http://amigo.geneontology.org/amigo/term/GO:0035860
